Phenotype: abnormal cervical loop morphology
Species: Mus musculus
Database: Mouse Genome Informatics, Mammalian Phenotype annotations of single-gene genotypes
Description: any structural anomaly of the most cervical part of an enamel organ where the inner enamel epithelium and the outer enamel epithelium merge in a loop, thus delineating the end of the anatomic crown and the site where root formation begins; to form the root region, the cervical loop begins to grow deeper into the surrounding ectomesenchyme of the dental sac, elongating and moving away from the newly completed crown area to enclose more of the dental papilla, forming Hertwig's epithelial root sheath (HERS)
Identifier: MP:0030521
Parent terms: is a abnormal dental epithelium morphology
Child terms with annotated genes: abnormal stellate reticulum morphology (2)

Genes whose perturbation gives this phenotype (1):
- Runx2 (runt related transcription factor 2): Runx2<tm1Mjo>/Runx2<tm1Mjo> PMID:14688224

Further genes annotated to more specific terms (2):
- Bcl11b (B cell leukemia/lymphoma 11B)
- Msx2 (msh homeobox 2)
